# TRAMP complex

Organism: Gallus gallus
Source: Gene Ontology annotations
Aspect: cellular component
Evidence codes: IBA biological aspect of ancestor; IEA electronic annotation

A multiprotein complex having distributive polyadenylation activity of a variety of RNA substrates including hypomodified and incorrectly folded tRNAs, pre-snRNAs, pre-snoRNAs, incorrectly spliced or processed pre-mRNAs, cryptic unstable transcripts (CUTs), pre-rRNAs and rRNA fragments released as part of rRNA processing. In S. cerevisiae, the complex consists of either Pap2 (also known as Trf4) or Trf5, Air1 or Air2, and Mtr4, and is involved in RNA 3'-end processing and in RNA surveillance and quality control.

Genes annotated directly (5):
- PAPD5 (poly(A) RNA polymerase D5, non-canonical): part of, IBA
- PAPD7 (poly(A) RNA polymerase D7, non-canonical): part of, IBA
- SKIV2L2 (Ski2 like RNA helicase 2): part of, IBA; IEA
- ZCCHC7 (zinc finger CCHC-type containing 7): part of, IBA
- ZCCHC8 (zinc finger CCHC-type containing 8): part of, IEA

Identifier: GO:0031499
Parent terms: is a nuclear protein-containing complex
